Organism: Homo sapiens
Source: Harmonizome dataset DisGeNET Gene-Disease Associations
Set type: disease
Association: gene-disease associations curated from genetic association studies
Measurement: genetic association by data aggregation from genome-wide association and other genetic association studies

Genes (8):
IFNA1, IFNA13, IL10, MMP2, MMP9, TIMP2, TWIST1, ZNF35

Set: Failed Back Surgery Syndrome
Link: https://www.disgenet.org/browser/0/1/0/C1963763
